# ChIP_K27me3_17603471_mouseNPC

Organism: Homo sapiens
Source: Harmonizome dataset ESCAPE Omics Signatures of Genes and Proteins for Stem Cells
Set type: PubMedID
Association: gene-PubMedID associations by PubMedID of publication reporting gene signature
Measurement: association by data aggregation

Genes (661):
A4GALT, ABCG1, ABLIM2, ACAN, ADAM12, ADAMTS2, ADAMTS8, ADGRB1, ADGRE4P, ADORA1, ADORA2B, ADRA2B, ADRA2C, ADRB3, AHNAK, AJM1, AK5, ALDH1A2, ALK, ALX1, ALX3, AMER3, AMIGO2, ANKRD33B, ANKRD34B,
ANKRD63, AP3B2, ARG2, ARHGAP44, ARID3C, ASCL2, ASIC2, ATOH1, ATP12A, ATP2B2, ATP2B3, ATP6V1C2, ATP7B, B3GNT7, B4GALNT2, BAIAP2L1, BCAM, BCL11A, BDNF, BHLHE22, BHLHE23, BICDL1, BIK, BLK, BMF,
BMI1, BMP4, BMP6, BMP8A, BNC1, BNC2, BSX, C12orf56, C1QL1, C1QL2, C1QTNF4, C2CD4B, CA7, CABP7, CACNA1I, CACNA2D2, CADM3, CADPS, CALCR, CAMKK1, CARTPT, CASZ1, CBLN1, CBLN4, CCDC85A,
CCKBR, CCN5, CCNO, CCR9, CDH11, CDH22, CDH8, CDHR1, CDK5R2, CDKN1A, CDS1, CDX2, CELSR1, CELSR3, CFAP65, CHRDL2, CHRNA4, CHRNA5, CHST8, CLDN23, CLDN7, CLGN, CLSTN2, CNNM1, CNTN2,
COBL, COCH, COL13A1, COL14A1, COL15A1, COL27A1, COLEC12, CPEB1, CPLX1, CPNE5, CPZ, CRABP1, CRB3, CRH, CRHR1, CRTAC1, CRYBA2, CSMD1, CXCL12, CXCL14, CXCR4, CYP26A1, CYP2S1, CYSRT1, DACT2,
DBX1, DEGS2, DISP3, DLGAP2, DLK2, DLL4, DLX3, DLX5, DMBX1, DMRT1, DMRT2, DMRT3, DOCK8, DOK4, DPP10, DRD2, DSCAML1, ECEL1, EGFLAM, EGR4, EIF4E3, ELAVL3, ELFN1, ELMOD1, EMX1,
EOMES, EPB41L1, EPHA10, EPHA2, EPHA8, ERBB3, ESRP1, ESRRB, ETNK2, EVA1A, EVX1, EVX2, FAM163B, FAM78A, FAM89A, FBLL1, FBXO43, FEV, FEZF2, FFAR4, FGF11, FGF14, FGF19, FGF3, FGF4,
FGF5, FGF8, FGF9, FHL2, FIBCD1, FLII, FLT1, FLT3, FOXB1, FOXB2, FOXC2, FOXD3, FOXD4, FOXE1, FOXE3, FOXF1, FOXF2, FOXG1, FOXL1, FOXN4, FOXO6, FOXQ1, FRMD5, FSTL4, FXYD7,
FZR1, GABBR2, GABRA4, GABRA5, GABRD, GABRG3, GAD1, GALNT13, GALNT14, GALR3, GATA2, GATA5, GATA6, GBX1, GCH1, GCHFR, GDF6, GDNF, GFI1, GHSR, GJA3, GJB2, GJD2, GJD3, GNAL,
GNAS, GNG8, GPAT3, GPC5, GPR139, GPR27, GPR37, GPR45, GPR6, GPR88, GPRC5C, GREM1, GRIK3, GRIN1, GRIN2B, GRM7, GSX1, GSX2, HCK, HCN1, HCN2, HCN4, HCRTR1, HECW1, HECW2,
HELT, HES2, HMX1, HMX2, HMX3, HNF1B, HOXA10, HOXA11, HOXA13, HOXA9, HOXB1, HOXB13, HOXB2, HOXB3, HOXB4, HOXB5, HOXB6, HOXB7, HOXB8, HOXB9, HOXC10, HOXC11, HOXC12, HOXC13, HOXC4,
HOXC5, HOXC6, HOXC8, HOXC9, HOXD1, HOXD10, HOXD11, HOXD13, HOXD9, HPCAL4, HR, HRH3, HRK, HS3ST3A1, HS3ST6, HTR1A, HTR7, ICA1L, IGF2BP1, IGF2BP2, IGFBPL1, IGSF21, IHH, IKZF1, IKZF3,
IL11, INA, INSM2, IQSEC3, IRF5, ISL1, ISLR2, ITGA3, JAG2, JHY, JPH1, JPH3, KCNA1, KCNA3, KCNA7, KCNC4, KCNG3, KCNH1, KCNH3, KCNJ4, KCNK1, KCNK12, KCNK15, KCNK3, KCNK6,
KCNK9, KCNMA1, KCNQ1, KCNQ2, KCNS2, KCNS3, KCTD8, KDELR3, KHDRBS2, KIAA1549L, KIF26B, KIF5C, KIRREL2, KLHDC8A, KNDC1, KRT77, LAD1, LAMA1, LBX1, LEMD1, LHX5, LHX6, LHX8, LIN28A, LIN28B,
LIPG, LLGL2, LMX1A, LOC101928991, LOC102723903, LRAT, LRFN5, LSR, LTBP3, LY6H, MAFA, MAL2, MAP3K21, MAP3K9, MAPK8IP2, MAST1, MATN1, MCIDAS, MEGF11, MESP1, MIXL1, MLPH, MMP24, MNX1, MPPED1,
MRTFA, MSC, MSX2, MYO1D, MYRIP, NALF2, NDRG1, NEFH, NEFL, NEFM, NELL1, NEUROD2, NEUROG1, NEUROG2, NEUROG3, NFATC2, NGFR, NKX2-1, NKX2-3, NKX2-4, NKX6-1, NLRP6, NMNAT2, NOG, NOTUM,
NPAS1, NPAS2, NPPC, NPR3, NPTXR, NRARP, NTNG1, NXPH2, NXPH3, NXPH4, OAF, OCLN, ONECUT3, OPRD1, OR13C3, OTOP1, OTP, OVOL1, OVOL2, P2RY2, P4HA2, PANX2, PAPPA, PAQR9, PARD6B,
PAX1, PAX2, PAX3, PAX7, PCDH8, PCSK2, PDE4A, PDGFB, PDHX, PENK, PGBD5, PGR, PHF24, PHLDA2, PITPNM3, PITX1, PITX2, PLAG1, PLD5, PLEKHG3, PLK5, PLTP, PLXDC1, PLXNA4, PODN,
POU2AF1, POU2F3, POU4F2, POU4F3, POU6F1, PPM1N, PPP2R2C, PRDM13, PRDM16, PRDM6, PRELP, PRKCZ, PRMT8, PROK2, PROKR2, PRPH, PRXL2B, PSMB9, PTF1A, PTGER3, PTGER4, PTGFRN, PTH1R, PTH2, PTPN5,
PTPRN, PTPRN2, PTPRT, PTPRU, PVALB, PYY, RAB11FIP1, RAB11FIP4, RAB20, RAB37, RALYL, RAP1GAP2, RASGEF1B, RASGEF1C, RASGRF1, RASSF5, RBFOX3, RELN, REN, RET, RGS6, RGS8, RGS9BP, RIPK4, RNF152,
RNF224, RP1, RPRML, RSPO1, RSPO2, RTBDN, RTN4R, RXFP3, RXRG, RYR2, S1PR5, SALL4, SAMD12, SATB1, SCN4B, SCN5A, SCNN1G, SCRT1, SCUBE1, SCUBE3, SEMA7A, SERINC2, SFI1, SFRP1, SFRP5,
SGPP2, SH2D3C, SH3RF3, SHH, SHISA6, SIGIRR, SIM1, SIM2, SIX2, SIX6, SKAP1, SKOR1, SLC12A5, SLC17A6, SLC18A3, SLC22A3, SLC24A2, SLC24A4, SLC26A4, SLC30A10, SLC30A3, SLC35D3, SLC35F2, SLC38A4, SLC40A1,
SLC60A1, SLC6A15, SLC6A17, SLC6A20, SLC6A3, SLC6A5, SLC7A14, SLC9A2, SLCO4C1, SLIT2, SMAD6, SMOC2, SNAI3, SNHG11, SNTB1, SNTG1, SORCS3, SOWAHB, SOX1, SOX17, SOX18, SP8, SPATA2L, SPINT1, SPIRE2,
SPTBN2, SRCIN1, ST6GAL2, ST8SIA2, ST8SIA3, ST8SIA5, ST8SIA6, STAC2, STBD1, STK32C, STMN2, STUM, STX3, STXBP2, STXBP5L, SULT4A1, SYNM, SYT12, SYT14, SYT2, TACR1, TBX1, TBX21, TBX3, TBXT,
TCERG1L, TCF15, TCFL5, TDRP, TEAD4, TENM4, TESC, TFAP2A, TFAP2B, TFAP2C, TFAP2D, TGFB1, TLX1, TLX2, TLX3, TMEM130, TMEM132E, TMEM151A, TMEM163, TMEM181, TMEM91, TMTC4, TNFRSF11A, TNFRSF1B, TP73,
TRNP1, TRPC6, TSPAN18, TTLL6, TUB, TUBA4A, UCN, UNC5A, UNC5D, UNCX, UTF1, VAT1L, VAX1, VDR, VGF, VGLL2, VIPR1, VSTM2B, VSTM2L, VSX1, VWA2, WNK2, WNT1, WNT10A, WNT11,
WNT3A, WNT4, WNT6, WNT9A, WNT9B, WSCD2, XKR4, XKR5, XKR7, ZNF296, ZNF536

Study: PMID:17603471
